Organism: Homo sapiens
Source: Enrichr library Achilles fitness
Set type: genes whose shRNA knockdown changes the fitness of a cancer cell line more than in other lines
Resource: http://www.broadinstitute.org/achilles

Fitness increased (123):
- GTF2H2B (general transcription factor IIH subunit 2B (pseudogene))
- NR5A1 (nuclear receptor subfamily 5 group A member 1)
- MAP3K8 (mitogen-activated protein kinase kinase kinase 8)
- RHBDD2 (rhomboid domain containing 2)
- PSMD7 (proteasome 26S subunit, non-ATPase 7)
- PGM3 (phosphoglucomutase 3)
- SLC27A6 (solute carrier family 27 member 6)
- ODC1 (ornithine decarboxylase 1)
- MOCS2 (molybdenum cofactor synthesis 2)
- KLF15 (KLF transcription factor 15)
- POLR2C (RNA polymerase II subunit C)
- SNRPD1 (small nuclear ribonucleoprotein D1 polypeptide)
- PPP1R12B (protein phosphatase 1 regulatory subunit 12B)
- CD151 (CD151 molecule (Raph blood group))
- SRGAP3 (SLIT-ROBO Rho GTPase activating protein 3)
- PNPT1 (polyribonucleotide nucleotidyltransferase 1)
- LIMD1 (LIM domain containing 1)
- EIF4A3 (eukaryotic translation initiation factor 4A3)
- SLC2A5 (solute carrier family 2 member 5)
- VAMP7 (vesicle associated membrane protein 7)
- IQGAP2 (IQ motif containing GTPase activating protein 2)
- FRAT1 (FRAT regulator of Wnt signaling pathway 1)
- PSME1 (proteasome activator subunit 1)
- QARS
- TXNDC5 (thioredoxin domain containing 5)
- SRBD1 (S1 RNA binding domain 1)
- ZNF345 (zinc finger protein 345)
- UROD (uroporphyrinogen decarboxylase)
- UTP4 (UTP4 small subunit processome component)
- PHB2 (prohibitin 2)
- EHBP1 (EH domain binding protein 1)
- MED20 (mediator complex subunit 20)
- SLC37A2 (solute carrier family 37 member 2)
- CDC25B (cell division cycle 25B)
- ATP2A2 (ATPase sarcoplasmic/endoplasmic reticulum Ca2+ transporting 2)
- LEO1 (LEO1 component of Paf1/RNA polymerase II complex)
- HIPK1 (homeodomain interacting protein kinase 1)
- ARPC1B (actin related protein 2/3 complex subunit 1B)
- CDCA8 (cell division cycle associated 8)
- ETV6 (ETS variant transcription factor 6)
- ESM1 (endothelial cell specific molecule 1)
- RAB17 (RAB17, member RAS oncogene family)
- ERBIN (erbb2 interacting protein)
- PQBP1 (polyglutamine binding protein 1)
- CYP4F22 (cytochrome P450 family 4 subfamily F member 22)
- BLOC1S5-TXNDC5 (BLOC1S5-TXNDC5 readthrough (NMD candidate))
- STX6 (syntaxin 6)
- DHX38 (DEAH-box helicase 38)
- PDHA2 (pyruvate dehydrogenase E1 subunit alpha 2)
- CISH (cytokine inducible SH2 containing protein)
- CYP27C1 (cytochrome P450 family 27 subfamily C member 1)
- DLG2 (discs large MAGUK scaffold protein 2)
- NSRP1 (nuclear speckle splicing regulatory protein 1)
- SKA2 (spindle and kinetochore associated complex subunit 2)
- IFT20 (intraflagellar transport 20)
- MMP24 (matrix metallopeptidase 24)
- ACR (acrosin)
- RASGRP2 (RAS guanyl releasing protein 2)
- TARDBP (TAR DNA binding protein)
- GTF2H2 (general transcription factor IIH subunit 2)
- CYP2R1 (cytochrome P450 family 2 subfamily R member 1)
- VHLL (VHL like)
- EOMES (eomesodermin)
- BPTF (bromodomain PHD finger transcription factor)
- FAU (FAU ubiquitin like and ribosomal protein S30 fusion)
- CHRFAM7A (CHRNA7 (exons 5-10) and FAM7A (exons A-E) fusion)
- PDCL (phosducin like)
- ACTB (actin beta)
- STK17A (serine/threonine kinase 17a)
- AGPS (alkylglycerone phosphate synthase)
- AXIN2 (axin 2)
- AGAP7P (ArfGAP with GTPase domain, ankyrin repeat and PH domain 7, pseudogene)
- GTF2H2C_2 (GTF2H2 family member C, copy 2)
- TACC3 (transforming acidic coiled-coil containing protein 3)
- AKT2 (AKT serine/threonine kinase 2)
- IRF2BP2 (interferon regulatory factor 2 binding protein 2)
- MIB2 (MIB E3 ubiquitin protein ligase 2)
- RNF19B (ring finger protein 19B)
- SLK (STE20 like kinase)
- ERI1 (exoribonuclease 1)
- PITPNM1 (phosphatidylinositol transfer protein membrane associated 1)
- SLC4A8 (solute carrier family 4 member 8)
- DDX46 (DEAD-box helicase 46)
- PA2G4 (proliferation-associated 2G4)
- IMPG2 (interphotoreceptor matrix proteoglycan 2)
- ANP32B (acidic nuclear phosphoprotein 32 family member B)
- KCNJ2 (potassium inwardly rectifying channel subfamily J member 2)
- RAD17 (RAD17 checkpoint clamp loader component)
- LRRK2 (leucine rich repeat kinase 2)
- ZNF560 (zinc finger protein 560)
- ELOB (elongin B)
- PDCD1 (programmed cell death 1)
- AFF1 (ALF transcription elongation factor 1)
- TAF4 (TATA-box binding protein associated factor 4)
- RASL10B (RAS like family 10 member B)
- ST8SIA2 (ST8 alpha-N-acetyl-neuraminide alpha-2,8-sialyltransferase 2)
- MCTP1 (multiple C2 and transmembrane domain containing 1)
- SNTB1 (syntrophin beta 1)
- CAPN11 (calpain 11)
- COPZ1 (coat protein complex I subunit zeta 1)
- CABP1 (calcium binding protein 1)
- MAP2K6 (mitogen-activated protein kinase kinase 6)
- MYEF2 (myelin expression factor 2)
- GTF2H2C (GTF2H2 family member C)
- FCRL5 (Fc receptor like 5)
- MAST2 (microtubule associated serine/threonine kinase 2)
- AGAP6 (ArfGAP with GTPase domain, ankyrin repeat and PH domain 6)
- CCL24 (C-C motif chemokine ligand 24)
- USP10 (ubiquitin specific peptidase 10)
- SOAT2 (sterol O-acyltransferase 2)
- SACS (sacsin molecular chaperone)
- CCL25 (C-C motif chemokine ligand 25)
- RPS9 (ribosomal protein S9)
- NCBP2 (nuclear cap binding protein subunit 2)
- RWDD2A (RWD domain containing 2A)
- PMPCA (peptidase, mitochondrial processing subunit alpha)
- PSMD13 (proteasome 26S subunit, non-ATPase 13)
- ACRBP (acrosin binding protein)
- CLTA (clathrin light chain A)
- INSM2 (INSM transcriptional repressor 2)
- SRSF2 (serine and arginine rich splicing factor 2)
- BAZ2B (bromodomain adjacent to zinc finger domain 2B)
- KAT2A (lysine acetyltransferase 2A)

Fitness decreased (72):
- ABCB7 (ATP binding cassette subfamily B member 7)
- ATP6V1B2 (ATPase H+ transporting V1 subunit B2)
- D2HGDH (D-2-hydroxyglutarate dehydrogenase)
- SERTAD3 (SERTA domain containing 3)
- ASNS (asparagine synthetase (glutamine-hydrolyzing))
- KCNA6 (potassium voltage-gated channel subfamily A member 6)
- ENPP3 (ectonucleotide pyrophosphatase/phosphodiesterase 3)
- LPAR1 (lysophosphatidic acid receptor 1)
- UBA52 (ubiquitin A-52 residue ribosomal protein fusion product 1)
- RGS9 (regulator of G protein signaling 9)
- NINJ2 (ninjurin 2)
- PARP6 (poly(ADP-ribose) polymerase family member 6)
- TFRC (transferrin receptor)
- CAMK4 (calcium/calmodulin dependent protein kinase IV)
- PEBP4 (phosphatidylethanolamine binding protein 4)
- ZBTB22 (zinc finger and BTB domain containing 22)
- STEAP3 (STEAP3 metalloreductase)
- TXN (thioredoxin)
- TNFRSF14 (TNF receptor superfamily member 14)
- TGIF2 (TGFB induced factor homeobox 2)
- HSDL2 (hydroxysteroid dehydrogenase like 2)
- PCDHAC1 (protocadherin alpha subfamily C, 1)
- ZNF420 (zinc finger protein 420)
- MAPK4 (mitogen-activated protein kinase 4)
- RABEP1 (rabaptin, RAB GTPase binding effector protein 1)
- PGF (placental growth factor)
- PRDX1 (peroxiredoxin 1)
- POLE (DNA polymerase epsilon, catalytic subunit)
- HTT (huntingtin)
- TNP1 (transition protein 1)
- PMM1 (phosphomannomutase 1)
- DAG1 (dystroglycan 1)
- ANXA8 (annexin A8)
- THOC6 (THO complex subunit 6)
- MTHFD1 (methylenetetrahydrofolate dehydrogenase, cyclohydrolase and formyltetrahydrofolate synthetase 1)
- TWNK (twinkle mtDNA helicase)
- TONSL (tonsoku like, DNA repair protein)
- CRELD1 (CRELD disulfide isomerase 1)
- DGCR2 (DiGeorge syndrome critical region gene 2)
- SEC23A (SEC23 homolog A, COPII component)
- RNF168 (ring finger protein 168)
- LRCH4 (leucine rich repeats and calponin homology domain containing 4)
- CHRNB2 (cholinergic receptor nicotinic beta 2 subunit)
- XYLT2 (xylosyltransferase 2)
- TP53 (tumor protein p53)
- ADAM17 (ADAM metallopeptidase domain 17)
- PTGR1 (prostaglandin reductase 1)
- ART5 (ADP-ribosyltransferase 5)
- RNF138 (ring finger protein 138)
- MORC3 (MORC family CW-type zinc finger 3)
- GOPC (golgi associated PDZ and coiled-coil motif containing)
- PRSS33 (serine protease 33)
- SPR (sepiapterin reductase)
- CBX7 (chromobox 7)
- MPO (myeloperoxidase)
- LOC442028 (uncharacterized LOC442028)
- TFAP4 (transcription factor AP-4)
- CRK (CRK proto-oncogene, adaptor protein)
- CHRNG (cholinergic receptor nicotinic gamma subunit)
- RBM10 (RNA binding motif protein 10)
- ING2 (inhibitor of growth family member 2)
- IKZF2 (IKAROS family zinc finger 2)
- APOC3 (apolipoprotein C3)
- TM9SF3 (transmembrane 9 superfamily member 3)
- ADAMTS13 (ADAM metallopeptidase with thrombospondin type 1 motif 13)
- RARS2 (arginyl-tRNA synthetase 2, mitochondrial)
- CLSTN2 (calsyntenin 2)
- FAM131B (family with sequence similarity 131 member B)
- DLX3 (distal-less homeobox 3)
- ACO2 (aconitase 2)
- B3GNT2 (UDP-GlcNAc:betaGal beta-1,3-N-acetylglucosaminyltransferase 2)
- SPATS2L (spermatogenesis associated serine rich 2 like)

Gene set: COV504-ovary
